# OXCARBAZEPINE

Organism: Homo sapiens
Source: Enrichr library DGIdb Drug Targets 2024
Set type: protein targets of a drug or compound
Resource: https://dgidb.org/

Genes (15):
- ABCB1 (ATP binding cassette subfamily B member 1)
- HLA-DRB1 (major histocompatibility complex, class II, DR beta 1)
- SCN10A (sodium voltage-gated channel alpha subunit 10)
- SCN11A (sodium voltage-gated channel alpha subunit 11)
- SCN1A (sodium voltage-gated channel alpha subunit 1)
- SCN2A (sodium voltage-gated channel alpha subunit 2)
- SCN3A (sodium voltage-gated channel alpha subunit 3)
- SCN5A (sodium voltage-gated channel alpha subunit 5)
- SCN7A (sodium voltage-gated channel alpha subunit 7)
- SCN8A (sodium voltage-gated channel alpha subunit 8)
- SCN9A (sodium voltage-gated channel alpha subunit 9)
- UGT1A10 (UDP glucuronosyltransferase family 1 member A10)
- UGT1A7 (UDP glucuronosyltransferase family 1 member A7)
- UGT1A9 (UDP glucuronosyltransferase family 1 member A9)
- VDR (vitamin D receptor)
